# TG(18:1(11Z)/20:1(11Z)/18:1(11Z))

Organism: Homo sapiens
Source: Harmonizome dataset HMDB Metabolites of Enzymes
Set type: metabolite
Association: protein-metabolite associations by manual literature curation
Measurement: association by literature curation

Genes (34):
- CPT1B (carnitine palmitoyltransferase 1B)
- CPT2 (carnitine palmitoyltransferase 2)
- LIPG (lipase G, endothelial type)
- APOA4 (apolipoprotein A4)
- MOGAT3 (monoacylglycerol O-acyltransferase 3)
- PNLIPRP2 (pancreatic lipase related protein 2 (gene/pseudogene))
- P4HB (prolyl 4-hydroxylase subunit beta)
- CPT1A (carnitine palmitoyltransferase 1A)
- APOA1 (apolipoprotein A1)
- CD36 (CD36 molecule (CD36 blood group))
- APOB (apolipoprotein B)
- MOGAT1 (monoacylglycerol O-acyltransferase 1)
- LIPE (lipase E, hormone sensitive type)
- PNPLA4 (patatin like domain 4, phospholipase and triacylglycerol lipase)
- CEL (carboxyl ester lipase)
- PLB1 (phospholipase B1)
- LIPF (lipase F, gastric type)
- MTTP (microsomal triglyceride transfer protein)
- APOC3 (apolipoprotein C3)
- DGAT2 (diacylglycerol O-acyltransferase 2)
- APOA5 (apolipoprotein A5)
- CES1 (carboxylesterase 1)
- LPL (lipoprotein lipase)
- PNLIPRP1 (pancreatic lipase related protein 1)
- CETP (cholesteryl ester transfer protein)
- SLC27A1 (solute carrier family 27 member 1)
- PNLIP (pancreatic lipase)
- APOE (apolipoprotein E)
- MGLL (monoglyceride lipase)
- MOGAT2 (monoacylglycerol O-acyltransferase 2)
- PNPLA3 (patatin like domain 3, 1-acylglycerol-3-phosphate O-acyltransferase)
- DGAT1 (diacylglycerol O-acyltransferase 1)
- LIPC (lipase C, hepatic type)
- LIPA (lipase A, lysosomal acid type)

Link: http://www.hmdb.ca/metabolites/HMDB49303
